Transcription factor: ZNF470 (zinc finger protein 470)
Species: Homo sapiens
Database: ChEA3 tissue library, fibroblast
Content: genes co-expressed with the factor in samples of this tissue

Co-expressed genes (300):
APOC4-APOC2, ABCB9, AP4S1, ZNF619, STAG3L2, CDKL5, AL360294.1, TRMT112P6, CLXN, PSMA6P2, RP11-443I9.1, TOGARAM2, COX6B2, PTGES3L, RP4-725G10.3, AC006978.6, AC016700.4, ANP32BP1, TRIM69, HNRNPA1P63, CCNI, RP11-2I17.1, PEX1, OR6R2P, NME6,
P2RX4, CD33, TMEM40, GNG7, CTD-2186M15.1, CTB-50L17.14, MLPH, OPA3, NPAP1, SLC30A3, LRATD1, MMD, HPRT1, TRIM66, BCL2L15, TIMM10B, CYP3A43, PTGES3P1, C1orf210, FBXO27, CFHR1, GSTZ1, RSPH3, TRPM3, NRP2,
SCN3B, KCNH6, SLC25A34, HOATZ, C6orf141, RP11-52B19.10, LDHBP1, CYP4B1, CFAP418, SEPTIN9, RP11-745O10.4, SLC9B1, EMC10, OR7E39P, RP5-1068B5.1, OR7E43P, UNC79, TPSB2, NPHS1, PIAS1, CENPA, SAMD11, PFKFB1, SLC12A8, EPHA10,
CYP17A1, ING1, ZBTB8B, EXPH5, SETP22, CCDC144CP, SPP2, NCCRP1, DBI, CFAP92, RAX2, PRMT8, GPR132, DAPL1, CCL22, FHIT, UBA52, TUBA4A, P2RX5-TAX1BP3, COX7C, ZNF713, SETP3, RP11-244F12.1, SKP1P1, MAB21L3,
RPS24P8, SYTL1, ZNF169, LCN12, RNF216P1, KTN1, RP11-346D6.4, MRPL20, RP11-597G23.1, CACNA1F, ZNF321P, CP, CARM1LP, RP3-393P12.1, ASB18, PEX26, KIR3DX1, AFG2A, SLC30A6, RPL31P2, RPL21P135, ZNF764, CAPNS2, DOCK8, PFDN2,
SLC13A5, CSAD, FBXO24, AC156455.2, MTCO3P21, C5AR1, ST18, PTK6, ZMAT2, RP11-617J18.1, TRPC3, AIRE, CDHR4, RPH3AL, RBM17, ZNF419, MUTYH, LRG1, RP13-383K5.4, CNKSR3, STKLD1, RP4-701O16.5, RP11-486A14.1, CALCRL, POFUT4,
SLC19A3, EIF2B4, AC063976.7, MFF, SLC22A11, PSTPIP1, TTBK2, NR5A2, FAM78A, FFAR1, GSTM1, TBX6, ISY1, SMIM12, ACTR3C, HAMP, DNAH17, TMEM69, SLC36A2, ZNF594, RPS4XP1, PDHX, IL10, RUNDC3A, GPAT3,
TMEM145, SLFN12L, CTC-454I21.3, AC073551.1, FOXN3, QTRT1, ETFA, DMAC2L, FAM221A, RP11-58E21.1, KCTD9P4, FUT1, RP11-758N13.3, RAB26, ZIK1P1, ANKAR, SLAMF6, ZNF548, SFMBT1, RP11-44D5.1, IFT22, BNIPL, BTNL9, TMEM17, ZNF850,
NDUFS6, CLDN22, LRRC36, ETV5, CSMD3, UQCC1, GPR12, FLG2, CFAP97D1, CFAP299, MCUR1, KCTD9P2, FBXL20, RP11-234N17.1, TSLIG2, CIMIP5, ITK, C12orf60, MYO15A, RNF125, TSNAX, ZNF180, ZNF785, SKAP2, ITGAL,
CYTH4, RP3-403A15.5, MYOZ3, GABPB2, SLC6A20, HSD17B13, GP2, MEFV, TRPM6, ZNF585B, NALF1, PCDHA10, MCF2L2, IQCN, ZNF383, CRACR2A, RPL12P17, MAPT, EP400P1, CYP4F11, RP1-283E3.4, RPL32P3, POLR2J2, RGS12, PCDHB11,
PDCD7, NKTR, RPL12P10, MRE11, TRIM54, RP11-805L22.2, RHBDL2, CHEK1, CTCFL, ZNF716, GSDMA, DIRAS2, NFS1, SWSAP1, MIGA1, ADAM29, GRIN3B, ZNF2, LINC02898, ZNF766, ZNF154, RPS6KL1, MILR1, ZNF506, TMC8,
MFSD2B, WNT9B, ZNF442, CA5A, HYCC2, C4BPB, GOLGA2P5, RSBN1L, SLC47A1, UBXN11, MED18, CYP8B1, RPS24P6, SUCLG1, ACAD8, SDR42E1, MTRFR, MRPS31P5, CTD-2245F17.3, ZNF829, LA16C-431H6.6, INO80D, SEC14L4, IKZF3, ANKLE1
